# lifespan: abnormal

Organism: Saccharomyces cerevisiae S288C
Source: Saccharomyces Genome Database phenotype annotations

The duration of the life of an individual organism.

Genes whose perturbation gives this phenotype (1):
- BUD6 (formin-mediated actin nucleation enhancer): null, classical genetics, early buds have increased lifespan while 8th and 12th generation daughters have decreased lifespans PMID:18660802
